Organism: Homo sapiens
Source: Enrichr library lncHUB lncRNA Co-Expression
Set type: genes whose expression correlates most with the named gene across public RNA-seq samples
Resource: https://amp.pharm.mssm.edu/lnchub/

Genes (100):
- TRDN (triadin)
- DENND2A (DENN domain containing 2A)
- TMEM182 (transmembrane protein 182)
- COX6A2 (cytochrome c oxidase subunit 6A2)
- LRRC30 (leucine rich repeat containing 30)
- GDF1 (growth differentiation factor 1)
- SCN4A (sodium voltage-gated channel alpha subunit 4)
- YIPF7 (Yip1 domain family member 7)
- LMOD3 (leiomodin 3)
- MB (myoglobin)
- CMYA5 (cardiomyopathy associated 5)
- ACTN2 (actinin alpha 2)
- MYPN (myopalladin)
- PLPP7 (phospholipid phosphatase 7 (inactive))
- LMOD2 (leiomodin 2)
- MT3 (metallothionein 3)
- SLN (sarcolipin)
- MYBPC2 (myosin binding protein C2)
- CALML6 (calmodulin like 6)
- ATP1B2 (ATPase Na+/K+ transporting subunit beta 2)
- PSPN (persephin)
- RGMA (repulsive guidance molecule BMP co-receptor a)
- CST3 (cystatin C)
- APOBEC2 (apolipoprotein B mRNA editing enzyme catalytic subunit 2)
- TNNC2 (troponin C2, fast skeletal type)
- SRL (sarcalumenin)
- JAM2 (junctional adhesion molecule 2)
- OLFM2 (olfactomedin 2)
- C10orf71 (chromosome 10 open reading frame 71)
- DUSP13B (dual specificity phosphatase 13B)
- MYLK3 (myosin light chain kinase 3)
- AMPD1 (adenosine monophosphate deaminase 1)
- MYH13 (myosin heavy chain 13)
- TMOD4 (tropomodulin 4)
- CASQ1 (calsequestrin 1)
- PGAM2 (phosphoglycerate mutase 2)
- GPR37L1 (G protein-coupled receptor 37 like 1)
- HRC (histidine rich calcium binding protein)
- SLC6A11 (solute carrier family 6 member 11)
- DHRS7C (dehydrogenase/reductase 7C)
- AIMP1 (aminoacyl tRNA synthetase complex interacting multifunctional protein 1)
- CKM (creatine kinase, M-type)
- KLHL41 (kelch like family member 41)
- C4orf54 (chromosome 4 open reading frame 54)
- SYPL2 (synaptophysin like 2)
- MYH2 (myosin heavy chain 2)
- DBX2 (developing brain homeobox 2)
- FITM1 (fat storage inducing transmembrane protein 1)
- ABCD2 (ATP binding cassette subfamily D member 2)
- ANKRD23 (ankyrin repeat domain 23)
- SMTNL1 (smoothelin like 1)
- KCNA7 (potassium voltage-gated channel subfamily A member 7)
- PSD2 (pleckstrin and Sec7 domain containing 2)
- MATN1 (matrilin 1)
- FBXO40 (F-box protein 40)
- SLC1A3 (solute carrier family 1 member 3)
- ATP2A1 (ATPase sarcoplasmic/endoplasmic reticulum Ca2+ transporting 1)
- RPL3L (ribosomal protein L3 like)
- SHISA4 (shisa family member 4)
- MYH6 (myosin heavy chain 6)
- LDB3 (LIM domain binding 3)
- TNNC1 (troponin C1, slow skeletal and cardiac type)
- SMPX (small muscle protein X-linked)
- UNC45B (unc-45 myosin chaperone B)
- MYOZ1 (myozenin 1)
- MYF6 (myogenic factor 6)
- PFKM (phosphofructokinase, muscle)
- MYOT (myotilin)
- TNNT3 (troponin T3, fast skeletal type)
- TNNI2 (troponin I2, fast skeletal type)
- MYOZ3 (myozenin 3)
- KLHL40 (kelch like family member 40)
- FTMT (ferritin mitochondrial)
- TCAP (titin-cap)
- MYOM1 (myomesin 1)
- MYL1 (myosin light chain 1)
- STAC3 (SH3 and cysteine rich domain 3)
- TXLNB (taxilin beta)
- ATP1A2 (ATPase Na+/K+ transporting subunit alpha 2)
- KCNIP1 (potassium voltage-gated channel interacting protein 1)
- HEPACAM (hepatic and glial cell adhesion molecule)
- SLCO1C1 (solute carrier organic anion transporter family member 1C1)
- AGBL1 (AGBL carboxypeptidase 1)
- PPP1R3A (protein phosphatase 1 regulatory subunit 3A)
- CERS1 (ceramide synthase 1)
- NCAN (neurocan)
- CACNA1S (calcium voltage-gated channel subunit alpha1 S)
- ACYP2 (acylphosphatase 2)
- CAVIN4 (caveolae associated protein 4)
- CAV3 (caveolin 3)
- TSC22D4 (TSC22 domain family member 4)
- KLHL31 (kelch like family member 31)
- SH3BGR (SH3 domain binding glutamate rich protein)
- OPRPN (opiorphin prepropeptide)
- CNTFR (ciliary neurotrophic factor receptor)
- HEPN1 (hepatocellular carcinoma, down-regulated 1)
- NCALD (neurocalcin delta)
- SMYD1 (SET and MYND domain containing 1)
- MYLK2 (myosin light chain kinase 2)
- UCP3 (uncoupling protein 3)

Set: LINC01497
